Organism: Homo sapiens
Source: Orphanet rare diseases and associated genes

Associated genes (1):
- MSTO1 (misato mitochondrial distribution and morphology regulator 1): disease-causing germline mutation(s), PMID:28544275

Disease: Mitochondrial myopathy-cerebellar ataxia-pigmentary retinopathy syndrome
A rare mitochondrial myopathy characterized by motor developmental delay (in infancy), growth impairment and mostly proximal muscle weakness caused by a muscular dystrophy. Muscle biopsy presents myopathic abnormalities and decreased mtDNA content. Electromyography (EMG) shows a myopathic process and serum creatine kinase is increased. The disease is also characterized by early onset non-progressive cerebellar atrophy (particularly cerebellar vermis and hemispheres), corticospinal tract dysfunction, and global or partial cerebral atrophy on brain MRI. Additionally, some patients presented with cognitive deficiencies, skeletal abnormalities, tremors, and retinopathy.
Identifier: ORPHA:502423
Parent terms: is a Unspecified mitochondrial disorder; is a Neurometabolic disease; is a Mitochondrial myopathy; is a Hereditary ataxia; is a Rare syndromic intellectual disability without multiple congenital anomalies/dysmorphic syndrome
